# BRD4/CK2-IN-1

Organism: Homo sapiens
Source: Probes & Drugs

Targets (8):
- CSNK1D (casein kinase 1 delta): biochemical pActivity 6.64
- BRD4 (bromodomain containing 4): biochemical pActivity 6.75
- CSNK1E (casein kinase 1 epsilon): biochemical pActivity 6.64
- CSNK1G1 (casein kinase 1 gamma 1): biochemical pActivity 6.64
- BRD2 (bromodomain containing 2): biochemical pActivity 5.06
- CSNK1G2 (casein kinase 1 gamma 2): biochemical pActivity 6.64
- CSNK1A1 (casein kinase 1 alpha 1): biochemical pActivity 6.64
- BRD3 (bromodomain containing 3): biochemical pActivity 5.04
